Gene set: PMC2089068 F3
Species: Homo sapiens
Database: Enrichr library PFOCR Pathways 2023
Study: PMC2089068
Set type: genes read from a pathway figure of a published paper
Resource: https://pfocr.wikipathways.org/

Genes (9):
CIT, EDA, GALP, MAL, RPE, SDHA, SDHB, SDHC, SDHD
